Organism: Homo sapiens
Source: Enrichr library Panther 2016
Set type: genes taking part in a curated pathway
Resource: http://www.pantherdb.org/pathway/

Genes (28):
- ADCY2 (adenylate cyclase 2)
- ADCY7 (adenylate cyclase 7)
- ADRB2 (adrenoceptor beta 2)
- CACNA1C (calcium voltage-gated channel subunit alpha1 C)
- CACNA1D (calcium voltage-gated channel subunit alpha1 D)
- CACNA1F (calcium voltage-gated channel subunit alpha1 F)
- CACNA1S (calcium voltage-gated channel subunit alpha1 S)
- CACNB1 (calcium voltage-gated channel auxiliary subunit beta 1)
- CACNB2 (calcium voltage-gated channel auxiliary subunit beta 2)
- CACNB3 (calcium voltage-gated channel auxiliary subunit beta 3)
- CACNB4 (calcium voltage-gated channel auxiliary subunit beta 4)
- PRKACA (protein kinase cAMP-activated catalytic subunit alpha)
- PRKACB (protein kinase cAMP-activated catalytic subunit beta)
- PRKACG (protein kinase cAMP-activated catalytic subunit gamma)
- PRKAR2A (protein kinase cAMP-dependent type II regulatory subunit alpha)
- PRKAR2B (protein kinase cAMP-dependent type II regulatory subunit beta)
- PRKX (protein kinase cAMP-dependent X-linked catalytic subunit)
- RYR1 (ryanodine receptor 1)
- RYR2 (ryanodine receptor 2)
- RYR3 (ryanodine receptor 3)
- SNAP23 (synaptosome associated protein 23)
- SNAP25 (synaptosome associated protein 25)
- SNAP29 (synaptosome associated protein 29)
- STX3 (syntaxin 3)
- VAMP1 (vesicle associated membrane protein 1)
- VAMP2 (vesicle associated membrane protein 2)
- VAMP3 (vesicle associated membrane protein 3)
- VAMP8 (vesicle associated membrane protein 8)

Gene set: Beta2 adrenergic receptor signaling pathway Homo sapiens P04378
